GO term: endochondral bone growth
Species: Mus musculus
Database: Gene Ontology annotations
Description: The increase in size or mass of an endochondral bone that contributes to the shaping of the bone.
Identifier: GO:0003416
Parent terms: is a bone growth
Child terms with annotated genes: growth plate cartilage development (26)
Aspect: biological process
Evidence codes: IDA direct assay; IMP mutant phenotype; ISO sequence orthology

Genes annotated directly (9):
- Bnc2 (basonuclin zinc finger protein 2): acts upstream of or within, IMP PMID:19706529
- Comp (cartilage oligomeric matrix protein): acts upstream of or within, IMP PMID:20138147
- Ddr2 (discoidin domain receptor family, member 2): involved in, IMP PMID:11375938
- Ecm1 (extracellular matrix protein 1): acts upstream of or within, IMP PMID:20138147
- Evc (EvC ciliary complex subunit 1): involved in, IMP PMID:17660199
- Ext1 (exostosin glycosyltransferase 1): acts upstream of or within, IMP (part of bone morphogenesis) PMID:23192691
- Kdr (kinase insert domain protein receptor): involved in, ISO
- Msx2 (msh homeobox 2): acts upstream of or within, IMP PMID:10742104
- Ostn (osteocrin): acts upstream of or within, IDA PMID:17951249

Further genes annotated to more specific terms (24):
- Tgfbr2 (transforming growth factor, beta receptor II)
- Cst5 (cystatin D)
- Poc1a (POC1 centriolar protein A)
- Matn1 (matrilin 1, cartilage matrix protein)
- Rarg (retinoic acid receptor, gamma)
- Nppc (natriuretic peptide type C)
- Thbs3 (thrombospondin 3)
- Ift80 (intraflagellar transport 80)
- Ctdspl2 (CTD small phosphatase like 2)
- Cer1 (cerberus 1, DAN family BMP antagonist)
- Npr2 (natriuretic peptide receptor 2)
- Sox9 (SRY (sex determining region Y)-box 9)
- Col27a1 (collagen, type XXVII, alpha 1)
- Atf2 (activating transcription factor 2)
- Fosl2 (fos-like antigen 2)
- Rara (retinoic acid receptor, alpha)
- Col9a1 (collagen, type IX, alpha 1)
- Mmp13 (matrix metallopeptidase 13)
- Stc1 (stanniocalcin 1)
- Thbs1 (thrombospondin 1)
- Zmpste24 (zinc metallopeptidase, STE24)
- Rarb (retinoic acid receptor, beta)
- Gusb (glucuronidase, beta)
- Tlr4 (toll-like receptor 4)
